Organism: Xenopus tropicalis
Source: Alliance of Genome Resources disease annotations
Evidence codes: IEA electronic annotation

Associated genes (7):
- pdhb (pyruvate dehydrogenase E1 beta subunit): implicated via orthology, IEA based on PDHB (Hsa)
- pdp1 (pyruvate dehydrogenase phosphatase catalytic subunit 1): implicated via orthology, IEA based on PDP1 (Hsa)
- pdhx (pyruvate dehydrogenase complex component X): implicated via orthology, IEA based on PDHX (Hsa)
- pdha1 (pyruvate dehydrogenase E1 alpha 1 subunit): implicated via orthology, IEA based on PDA1 (Sce), PDHA1 (Hsa), Pdha1 (Rno)
- lias (lipoic acid synthetase): implicated via orthology, IEA based on LIAS (Hsa)
- dlat (dihydrolipoamide S-acetyltransferase): implicated via orthology, IEA based on DLAT (Hsa), dlat (Dre)
- pck2 (phosphoenolpyruvate carboxykinase 2 (mitochondrial)): implicated via orthology, IEA based on PCK2 (Hsa)

Disease: pyruvate decarboxylase deficiency
A carbohydrate metabolic disorder characterized by the buildup of lactic acid in the body and a variety of neurological problems and caused by a deficiency of one of the three enzymes in the pyruvate dehydrogenase complex.
Identifier: DOID:3649
Synonyms: ataxia with lactic acidosis; ataxia with lactic acidosis I; deficiency of pyruvic dehydrogenase; intermittent ataxia with abnormal pyruvate metabolism; intermittent ataxia with pyruvate dehydrogenase deficiency; intermittent ataxia with pyruvate dehydrogenase, or decarboxylase deficiency
Parent terms: is a carbohydrate metabolic disorder; is a mitochondrial metabolism disease; is a Pyruvate Metabolism, Inborn Errors; is a Metabolic Brain Diseases, Inborn; is a X-Linked Intellectual Developmental Disorders
